# calcitonin (salmon synthetic)

Organism: Homo sapiens
Source: DrugCentral

Targets (4):
- RAMP3 (receptor activity modifying protein 3): agonist; pIC50 9.499; gpcr
- RAMP1 (receptor activity modifying protein 1): agonist; pIC50 9.65; gpcr
- RAMP2 (receptor activity modifying protein 2): agonist; pIC50 9.873; gpcr
- CALCR (calcitonin receptor): agonist; pIC50 9.65; gpcr
